Organism: Gallus gallus
Source: Gene Ontology annotations
Aspect: biological process
Evidence codes: IBA biological aspect of ancestor; IEA electronic annotation

Genes annotated directly (3):
- GLB1 (galactosidase beta 1): involved in, IBA
- GALE (UDP-galactose-4-epimerase): involved in, IEA
- GLB1L (galactosidase beta 1 like): involved in, IBA

Further genes annotated to more specific terms (3):
GALK1, GALM, GALT

GO term: galactose catabolic process
The chemical reactions and pathways resulting in the breakdown of galactose, the aldohexose galacto-hexose.
Identifier: GO:0019388
Synonyms: galactose breakdown; galactose catabolism; galactose degradation
Parent terms: is a galactose metabolic process; is a hexose catabolic process
Child terms with annotated genes: beta-D-galactose catabolic process via UDP-galactose, Leloir pathway (4)
